# podocyte apoptotic process

Organism: Canis lupus familiaris
Source: Gene Ontology annotations
Aspect: biological process
Evidence codes: IEA electronic annotation

Any apoptotic process in a glomerular visceral epithelial cell.

Genes annotated directly (1):
- EDNRA (endothelin receptor type A): involved in, IEA

Identifier: GO:1903210
Synonyms: glomerular podocyte apoptotic process; glomerular visceral epithelial cell apoptotic process
Parent terms: is a epithelial cell apoptotic process
